Rb-E2F complex
Homo sapiens, Gene Ontology annotations

A multiprotein complex containing a heterodimeric E2F transcription factor and a Retinoblastoma (Rb) family member. This complex is capable of repressing transcription of E2F-regulated genes in order to regulate cell cycle progression.

Identifier: GO:0035189
Synonyms: retinoblastoma-E2F complex
Parent terms: is a RNA polymerase II transcription regulator complex
Aspect: cellular component
Evidence codes: IBA biological aspect of ancestor; IDA direct assay; IEA electronic annotation; IPI physical interaction; TAS traceable author statement

Genes annotated directly (3):
- E2F1 (E2F transcription factor 1): part of, IPI PMID:16360038; IDA PMID:20224733; IBA
- RB1 (RB transcriptional corepressor 1): part of, IPI PMID:16360038; TAS PMID:19149898; IDA PMID:8245034; IBA; 1 more
- TFDP1 (transcription factor Dp-1): part of, IPI PMID:16360038
